Set: Lynch Syndrome
Species: Homo sapiens
Database: Enrichr library GeDiPNet 2023
Set type: genes associated with a disease
Resource: http://gedipnet.bicnirrh.res.in/

Genes (13):
- PMS1 (PMS1 homolog 1, mismatch repair system component)
- MLH1 (mutL homolog 1)
- CD44 (CD44 molecule (IN blood group))
- KRAS (KRas proto-oncogene, GTPase)
- PMS2 (PMS1 homolog 2, mismatch repair system component)
- APC (APC regulator of Wnt signaling pathway)
- PIK3CA (phosphatidylinositol-4,5-bisphosphate 3-kinase catalytic subunit alpha)
- TGFBR2 (transforming growth factor beta receptor 2)
- FAN1 (FANCD2 and FANCI associated nuclease 1)
- MLH3 (mutL homolog 3)
- MSH2 (mutS homolog 2)
- EPCAM (epithelial cell adhesion molecule)
- MSH6 (mutS homolog 6)
